Organism: Homo sapiens
Source: Rat Genome Database disease ontology annotations
Evidence codes: EXP inferred from experiment; IAGP association of genotype and phenotype

Genes annotated directly (1):
- CACNB2 (calcium voltage-gated channel auxiliary subunit beta 2): EXP from CTD; IAGP from ClinVar; IAGP from OMIM; 9 more

Disease: Brugada syndrome 4
A Brugada syndrome that has material basis in heterozygous mutation in the gene encoding the beta-2 subunit of the voltage-dependent L-type calcium channel (CACNB2) on chromosome 10p12.
Identifier: DOID:0110221
Synonyms: BRGDA4; CACNB2-RELATED CONDITION
Parent terms: is a Brugada syndrome
